Organism: Drosophila melanogaster
Source: FlyEnrichr library GO Biological Process 2018
Set type: genes annotated to a Gene Ontology biological process

Genes (10):
Oseg1, Tusp, Arl6, ktub, Cby, IFT20, BBS1, dila, Oseg4, INPP5E

Gene list: protein localization to cilium (GO:0061512)
